# Distal Renal Tubular Acidosis 4 with Hemolytic Anemia

Organism: Rattus norvegicus
Source: Rat Genome Database disease ontology annotations
Evidence codes: ISO sequence orthology

Genes annotated directly (2):
- Wdr72 (WD repeat domain 72): ISO from ClinVar PMID:30028003
- Slc4a1 (solute carrier family 4 member 1 (Diego blood group)): ISO from CTD; ISO from OMIM; ISO from ClinVar PMID:10745622

Identifier: DOID:9007818
Synonyms: DRTA4
Parent terms: is a hemolytic anemia; is a Distal Renal Tubular Acidosis
